Organism: Homo sapiens
Source: Harmonizome dataset COMPARTMENTS Text-mining Protein Localization Evidence Scores
Set type: cellular component
Association: protein-cellular component associations from automated text-mining of biomedical literature
Measurement: association by text-mining

Genes (79):
- TNNT2 (troponin T2, cardiac type)
- TNNI3 (troponin I3, cardiac type)
- TPM1 (tropomyosin 1)
- MB (myoglobin)
- FABP3 (fatty acid binding protein 3)
- NPPB (natriuretic peptide B)
- CTNS (cystinosin, lysosomal cystine transporter)
- CRP (C-reactive protein)
- TNNT3 (troponin T3, fast skeletal type)
- PYGB (glycogen phosphorylase B)
- PYGL (glycogen phosphorylase L)
- PYGM (glycogen phosphorylase, muscle associated)
- LCN2 (lipocalin 2)
- ITGA2B (integrin subunit alpha 2b)
- IKZF3 (IKAROS family zinc finger 3)
- PAPPA (pappalysin 1)
- DNAH8 (dynein axonemal heavy chain 8)
- TCF15 (transcription factor 15)
- GOT2 (glutamic-oxaloacetic transaminase 2)
- GDF15 (growth differentiation factor 15)
- CST3 (cystatin C)
- TPM2 (tropomyosin 2)
- TNNI2 (troponin I2, fast skeletal type)
- TNNC1 (troponin C1, slow skeletal and cardiac type)
- CALM3 (calmodulin 3)
- CALM2 (calmodulin 2)
- CALM1 (calmodulin 1)
- LGALS3 (galectin 3)
- PIK3C2A (phosphatidylinositol-4-phosphate 3-kinase catalytic subunit type 2 alpha)
- ADM (adrenomedullin)
- ALB (albumin)
- C1QTNF3 (C1q and TNF related 3)
- RCAN3 (regulator of calcineurin 3)
- DHX40 (DEAH-box helicase 40)
- ENHO (energy homeostasis associated)
- TNNI1 (troponin I1, slow skeletal type)
- MYOM2 (myomesin 2)
- MYL3 (myosin light chain 3)
- C16orf82 (chromosome 16 open reading frame 82)
- PKNOX1 (PBX/knotted 1 homeobox 1)
- LCN8 (lipocalin 8)
- CD40LG (CD40 ligand)
- NEBL (nebulette)
- MYOM3 (myomesin 3)
- TNN (tenascin N)
- MGAM (maltase-glucoamylase)
- GOT1 (glutamic-oxaloacetic transaminase 1)
- INTU (inturned planar cell polarity protein)
- LGALS2 (galectin 2)
- IL18 (interleukin 18)
- CSRP2 (cysteine and glycine rich protein 2)
- GATA4 (GATA binding protein 4)
- QRSL1 (glutaminyl-tRNA amidotransferase subunit QRSL1)
- SDSL (serine dehydratase like)
- FRG1 (FSHD region gene 1)
- RCAN2 (regulator of calcineurin 2)
- TEAD1 (TEA domain transcription factor 1)
- PVALB (parvalbumin)
- MYL2 (myosin light chain 2)
- CAPZB (capping actin protein of muscle Z-line subunit beta)
- CA3 (carbonic anhydrase 3)
- AMH (anti-Mullerian hormone)
- IL33R (interleukin 33 receptor)
- MPO (myeloperoxidase)
- CALD1 (caldesmon 1)
- HAVCR1 (hepatitis A virus cellular receptor 1)
- PDCD1 (programmed cell death 1)
- APOBEC2 (apolipoprotein B mRNA editing enzyme catalytic subunit 2)
- GSN (gelsolin)
- CHEK2 (checkpoint kinase 2)
- PCM1 (pericentriolar material 1)
- NEB (nebulin)
- CCR1 (C-C motif chemokine receptor 1)
- NPPA (natriuretic peptide A)
- PLAG1 (PLAG1 zinc finger)
- ACVR2B (activin A receptor type 2B)
- BET1 (Bet1 golgi vesicular membrane trafficking protein)
- LXN (latexin)
- TRIM32 (tripartite motif containing 32)

Set: striated muscle thin filament
Filaments formed of actin and associated proteins; attached to Z discs at either end of sarcomeres in myofibrils. (Gene Ontology, GO_0005865)
